# NALM6

Organism: Homo sapiens
Source: Harmonizome dataset CCLE Cell Line Gene Expression Profiles
Set type: cell line
Association: gene-cell line associations by differential expression of gene across cell lines
Measurement: gene expression by microarray

High expression (589):
IGLV4-3, H2BC14, H2BC13, H4C2, IGHV1-69, H1-5, PKN3, TBL1Y, STARD9, H4C1, MCF2L2, H2AC16, TRAF3IP2, SMAD1, LIG4, MXD3, ANKRD30B, E2F2, H4C5, HPS4, H3C11, GOLGA2P5, GFOD1, MME, H3C2,
ZNF225, LINC00163, IGLV2-14, TAFA5, CLEC14A, H4C13, H3C3, TCERG1L, MPPED2, TMIE, MTMR3, BACH2, CXCR4, ZGRF1, STK38, ANKRD26P3, E2F1, SCARNA17, AEBP1, KCTD17, BARD1, NR2C1, CHST2, IGLL1, MASTL,
ZNF608, VPREB1, RAG1, STAP1, PTGDR, PDGFRA, USP9Y, TMEM181, CIAO3, H2AC4, LRP5L, H3C8, KNTC1, FADS3, ZNF644, CRAMP1, GPIHBP1, DOK3, CHTF18, TTN, RASAL1, DECR2, TIFA, CDK20, H3C1,
CATSPER2, ISM1, MIER3, MT1X, PDZD9, ZNF518A, SNORA68, FANCE, FAM13A-AS1, ZNF852, PAG1, C20orf96, E2F8, GTSF1L, PPFIA4, OR7D2, TRPM2, DGKD, GBP4, PHYHD1, LGR5, RAG2, HMGB1, ADGRF3, PHYH,
H2BC8, SREK1, GPR146, GAB1, BUB1B, EIF4A3, RIC1, TOP2B, GPR32, MND1, MEF2A, SRSF6, C21orf58, TTTY15, ABHD15, H2BC10, TLE4, ATF5, ERGIC1, MSS51, ATP4B, IFNA10, HERC3, LOC100132356, MCM10,
POLQ, RAD51AP1, UTY, KIF15, PPP2R3B, POLE, AASS, RGSL1, ZCCHC7, ABCB4, SPICE1, HASPIN, TTC7A, ZNF22, FAM76B, PPIP5K1, S1PR3, NOP53, MT1G, CENPK, LOC283588, NREP, ASXL2, AKAP9, TUBGCP3,
FBXW4P1, ZFP1, NIBAN3, BCR, CBX4, RAD54L, SH2D4B, SYNE3, COL9A3, NCAPH, UBQLNL, CEP152, FAM193B, ADRB3, DDN, CENPC, CENPU, PRKY, RB1, PDLIM1, EBF1, IQSEC1, DDHD2, HCG27, TOPORS,
HAR1A, ZNF519, UTRN, SMC6, HMGB2, TSGA10IP, TCHP, ZSCAN16, NUDT11, CHCHD7, CDC7, TMSB4Y, MNS1, LOC100128554, QRSL1, LOC100130503, ERG, TOPBP1, GPER1, MYO18B, FBRSL1, DPP8, SFR1, PLK4, NKAIN4,
N4BP3, SRBD1, TENT2, STAG2, TAS2R10, PSMA3-AS1, FSHR, ESPL1, IGLV3-19, SRSF11, NRG3, CCNJ, GPR155, RFXAP, RRN3P3, USF1, LOC100294362, PPM1K, DENND6A, LAMB4, ZRANB1, NCBP3, ABHD17B, CLEC12B, ITIH3,
NDUFB4, DNTT, KRTAP5-9, RHOXF1, HAUS5, YEATS4, KDM1B, DIPK1B, CLYBL, KIF11, N4BP2L2-IT2, BCL6B, SRSF5, IGHV1-2, CPXM1, LOC646214, MRAP2, H2AC17, TCF3, LRRC8C, KDM3B, VLDLR, APAF1, RAD54L2, NFATC4,
NSG1, REV3L, CLTC-IT1, ARPP21, LRIG1, VPREB3, CREBZF, RCSD1, LIN54, RIMS3, CCDC14, TICRR, RFC5, GEN1, KYAT1, BRCA1, RASD1, NPVF, SH2D3C, FAM111A, RNASEL, VMO1, INO80, SCMH1, SASS6,
BRIP1, AMY2B, BRD1, GCNA, CEP192, PRPF38B, FLT1, ZBED3, RARA, SCAI, PUM2, ABCG1, BEND4, LILRB2, TCL1A, BUB3, LOC100130428, NKTR, WDR41, MTF2, DNAH1, SUGP2, LOC283693, UIMC1, FANCI,
MDM4, IQCB1, CDCA7, TEX12, SLC25A40, PPIP5K2, LOC100129104, WDR88, TIMELESS, ATP8A1, SPTY2D1, PIK3R1, LOC100130458, PAN3-AS1, TTF1, EDA, MKI67, TMEM243, PRKCZ, NLRP6, HCFC1, SNX32, LOC100288637, STIM2, SETD5,
KANK3, SOX7, CSTF2T, ALDH4A1, ATG4B, MROH8, ZBTB33, OR2J3, ZFP69, LOC100130357, TAPT1, LRRC8C-DT, CROCCP2, ZNF491, SSBP2, SNHG29, TIA1, CCDC82, CD72, MCM6, STK24, CCND3, SMARCA5, MCTP2, TULP2,
WIPF1, KMT2E, STOX1, HROB, PIK3CD, CTBP1, PKD2, OFD1, CEP57L1, ZFYVE27, CYFIP2, MCM3, SCML2, CCDC117, ABCD4, GZMK, POLM, H4C3, H3C4, NFATC2IP, COQ10A, ZNF646, SEC63, H1-3, SHKBP1,
NEMP1, H2BC3, PRPF39, EPM2AIP1, ZNF235, PARP15, CCRL2, CCNA2, ARHGAP33, FANCA, PABIR3, EIF3L, PALD1, TTC31, DBF4B, WDHD1, SNRNP200, DDIT4L, NUMA1, PKMYT1, PFKL, C7orf57, CDT1, AGAP1, RCBTB1,
C4orf46, ZKSCAN4, VPS13C, PRP4K, ZNF33A, SYK, LGR6, CENPT, BRCA2, FAN1, TCF4, RFWD3, DMRTC2, RHEBL1, PIK3AP1, GRK2, H2BC17, ALDH5A1, DCLRE1C, HELLS, ZNF345, POLD3, LOC100505564, ZEB2, NOD1,
DCP2, ZNF738, ALG10B, CHEK1, FLJ16779, ONECUT1, MUM1, GRAP, RPRML, MSL2, DNA2, LRRC7, CHAF1A, IGHD, UXS1, USP49, XPNPEP2, HDAC5, TAF5, YPEL1, AGO4, SLC16A11, SLC41A1, SHOC2, NIN,
SOCS4, B3GNT2, GPR18, RBM5, ANKRD10, IGLL3P, HMHB1, ZNF224, SIN3B, PPP1R15B, GH1, FBXO5, ADARB1, CEP57, HIVEP2, CNOT8, MPP7, CRY1, CDC25A, ARHGEF7, PPEF1, JADE3, SPINDOC, DCK, SLC35D1,
RAB11FIP3, C18orf54, CLEC12A, SLFNL1, PLD4, HNRNPA1, ZSCAN29, CDYL, GRAMD1A, RBM12B, RBM12, TP53I13, NLK, ZNF254, BBS7, TUT4, ADAM1A, ADO, CARD8, MEX3C, ZNF22-AS1, ZNF548, HFM1, SRSF3, TASOR,
ATF6B, LOC100507140, SDE2, PEX1, VPS13A, SLTM, ZNF426, IREB2, CCDC136, CDK9, FAIM, FERMT3, HERC5, ADA, GUSBP11, SETD1B, RAPGEF6, APOBEC3G, MPP1, LINC00342, CHD1, BCL11A, CASP2, RBM4, GABPB1,
C3orf62, NR2C2, IPCEF1, GABPB1-IT1, WDPCP, PHACTR3, AHSA2P, SIRAL2, BTK, TACC3, PIDD1, TBP, MLXIP, SYVN1, NKAPD1, ADNP2, RAD51, CYBC1, NRIP1, NSD2, ITIH4, CNPY3, VHL, FLI1, RBMX,
TUBGCP6, GOLGA7B, CCDC83, TUBGCP5, EDEM1, ZNF763, ZNF836, ATRNL1, DAGLB, ANKHD1, PIKFYVE, SCARNA2, SDR39U1, PRDM10, GPT2, S1PR4, TRIM65, EZH2, ASF1B, LOC51145, CTCF, IL9, SMU1, TSC1, CPAP,
ZNF792, KCNAB3, NRN1, PA2G4, ZNF555, CD79B, SRSF10, SIRT4, ZNF479, RPAIN, SP3, CHD7, CEP85, ODAD1

Low expression (231):
GRPEL2, IFNGR2, SYPL1, ANAPC11, COMMD5, ZNF197, RNF14, PIP4K2C, TMEM185A, PRAM1, SRXN1, GXYLT1, PRKAG1, NBR1, ZNF155, TIGD2, ARHGAP39, SLC35A4, MRPS33, NDUFS5, MSH2, SUCLG2, PSEN2, DEF8, VPS25,
ADRA1B, ARHGEF3, KBTBD7, VPS26B, ZC2HC1C, ARHGEF11, EIF6, C8orf82, APBB3, PCBD1, HSD11B1, LINC00467, TTC38, APLP2, MTSS2, SH3BP5, MTX3, CSNK1A1, COA3, NDFIP2, HCN2, SLC36A4, YIPF5, IFT172, DEXI,
PDHX, MRPL33, SRA1, DYNLT3, BAG3, ZSCAN9, MRPL41, EXD2, GNG8, UBLCP1, PRDX5, NICOL1, MMADHC, MRPS18A, PFN2, B9D1, ECHDC1, YIPF6, RXYLT1, SIGMAR1, HNRNPLL, DPCD, CHPF, ASPH, SURF4,
TLE3, USB1, POGLUT3, DGCR5, PLXNA1, LNP1, SLC22A5, DAD1, SKI, PON2, ZNF503-AS1, HMCN1, ENTPD7, PBDC1, AGAP3, TCTN1, FDCSP, GBX2, SYNM, MRPL24, HBQ1, WBP2NL, SRD5A3, RHPN2, JOSD2,
COL6A6, BIVM, PEX7, ZDHHC21, GIPC2, MYDGF, ADRM1, KANK1, SMIM29, FOCAD, PIR, LOC100379224, YPEL4, MOB3A, PLEKHA5, CAMK2D, ORMDL2, THEM4, HSPA4L, ST7, SPACA3, NECTIN1, CDH12, KRT23, SH3GL1,
PTMS, DNAAF4, WDFY3, ACMSD, BMPR1A, TMBIM1, URB1-DT, PIGH, TCTN2, CSTB, ATP6V0A1, RAB1A, TBL2, SSPOP, NT5C, MYOM3, KIF7, SPAG1, SLC30A1, TSPAN4, TMEM208, TLCD3A, DTD1, LRP3, FSCN1,
TBC1D12, CNIH4, UQCRB, SLC19A2, SNHG11, DHCR24, TNPO1, FBXO21, FTH1, RERGL, YOD1, FKBP2, PPP1R26, MGAT3, SKAP2, RYK, BMAL2, FAM174A, TRMT5, FKBP4, RHBDD3, MRPS28, FDX2, PSMA7, ABHD11,
PDIA5, EXT1, PCDHA6, EIF4E2, SH3TC1, MEIS2, ATXN1, ANKRD55, BTBD9, GALNT11, NR2F6, LOC646762, SP5, MTERF1, SLC15A3, GDAP1, IQCE, TXNRD1, MYO1C, CD59, ALCAM, NDUFB8, PALLD, ROMO1, SIL1,
TUFT1, IAH1, STK32C, GRK5, BCAR1, MBTPS2, DMRTB1, CTTN, LRATD2, ABR, SLC39A4, NDUFC1, MAP2K1, RGS3, NCKAP1, TSLIG2, ATP1B1, MIR3936HG, SNX18, STX1A, MAGEF1, ANKRD2, LTBR, IL21, CCDC47,
POLL, IGLV3-25, ZNF462, PRPS2, POU3F1, ECE1
